Relations of Homo sapiens APEX1 in MSigDB transcription factor motif sets, through Pathway Commons

APEX1 has its expression controlled by ARNT; LEF1; MYC; SREBF1.